H4C9 (Homo sapiens): relations recorded in curated interaction databases (part 2 of 3)

H4C9 interacts with HNRNPD (BioGRID) [PMID 26318153, 27248496, 30804502]; HNRNPDL (BioGRID) [PMID 30804502]; HNRNPF (BioGRID) [PMID 30804502]; HNRNPH1 (IntAct/BioGRID) [PMID 24502978, 30804502]; HNRNPH2 (BioGRID) [PMID 30804502]; HNRNPH3 (BioGRID) [PMID 30804502]; HNRNPK (BioGRID) [PMID 30804502]; HNRNPL (BioGRID) [PMID 30804502]; HNRNPM (BioGRID) [PMID 30804502]; HNRNPR (BioGRID) [PMID 30804502, 35831314]; HNRNPU (IntAct/BioGRID) [PMID 24502978, 30804502]; HNRNPUL1 (BioGRID) [PMID 27248496, 30804502]; HNRNPUL2-BSCL2 (BioGRID) [PMID 30804502]; HOMEZ (BioGRID) [PMID 30804502]; HOXA10 (BioGRID) [PMID 30804502]; HOXA11 (BioGRID) [PMID 30804502]; HOXA3 (BioGRID) [PMID 30804502]; HOXC10 (BIND/BioGRID) [PMID 15616580, 30804502]; HOXC11 (BioGRID) [PMID 30804502]; HOXC8 (BIND) [PMID 15616580]; HOXC9 (BioGRID) [PMID 30804502]; HOXD9 (BioGRID) [PMID 30804502]; HP1BP3 (BioGRID) [PMID 30804502]; HPF1 (BioGRID) [PMID 27067600]; HSF1 (BioGRID) [PMID 36339263].
H4C9 interacts with HSP90B1 (BioGRID) [PMID 27248496]; HSPA1A (BioGRID) [PMID 27248496, 30804502]; HSPA1B (BioGRID) [PMID 27248496, 30804502]; HSPA4L (BioGRID) [PMID 27248496]; HSPA5 (BioGRID) [PMID 30804502, 35831314, 36042349]; HSPA6 (BioGRID) [PMID 30804502]; HSPA7 (IntAct/BioGRID) [PMID 27248496, 30021884, 30804502]; HSPA8 (BioGRID) [PMID 27248496, 30804502, 32687490]; HSPA9 (BioGRID) [PMID 30804502]; HSPB1 (BioGRID) [PMID 30804502]; HSPD1 (BioGRID) [PMID 30804502]; HSPH1 (BioGRID) [PMID 22863883, 27248496]; HTATSF1 (BioGRID) [PMID 30804502]; HTT (IntAct) [PMID 32814053]; HULC (BioGRID) [PMID 32572027]; IARS1 (BioGRID) [PMID 27248496]; IFI16 (BioGRID) [PMID 30804502]; IFI6 (BIND) [PMID 15502823]; IFNAR1 (BIND) [PMID 15345777]; IFNGR2 (BIND) [PMID 15345777]; IGFBP3 (BioGRID) [PMID 30725116]; IGFBP6 (BIND) [PMID 15616580]; IGSF3 (IntAct/BioGRID) [PMID 30021884]; IK (BioGRID) [PMID 30804502]; IKBIP (BioGRID) [PMID 30804502].
H4C9 interacts with IL10RB (BIND) [PMID 15345777]; IL12B (IntAct) [PMID 21310195]; IL2 (IntAct) [PMID 23543754]; ILF2 (BioGRID) [PMID 30804502]; ILF3 (BioGRID) [PMID 30804502]; ILVBL (BioGRID) [PMID 30804502]; IMPDH2 (BioGRID) [PMID 34079125]; ING1 (BioGRID) [PMID 30804502]; ING2 (BioGRID) [PMID 30804502]; ING3 (BioGRID) [PMID 30804502]; ING4 (BioGRID) [PMID 30804502]; ING5 (BioGRID) [PMID 30804502]; INIP (BioGRID) [PMID 30804502]; INO80 (IntAct/BioGRID) [PMID 19014934, 27248496, 29643506, 30804502]; INO80B (IntAct) [PMID 29643506]; INO80B-WBP1 (BioGRID) [PMID 30804502]; INO80C (BioGRID) [PMID 30804502]; INO80D (BioGRID) [PMID 30804502]; INO80E (BioGRID) [PMID 30804502]; INTS1 (BioGRID) [PMID 27248496, 30804502]; INTS10 (BioGRID) [PMID 30804502]; INTS11 (BioGRID) [PMID 30804502]; INTS12 (BioGRID) [PMID 30804502]; INTS13 (BioGRID) [PMID 30804502]; INTS14 (BioGRID) [PMID 27248496, 30804502].
H4C9 interacts with INTS2 (BioGRID) [PMID 30804502]; INTS3 (BioGRID) [PMID 30804502]; INTS4 (BioGRID) [PMID 30804502]; INTS5 (BioGRID) [PMID 30804502]; INTS6 (BioGRID) [PMID 30804502]; INTS7 (BioGRID) [PMID 30804502]; INTS9 (BioGRID) [PMID 30804502]; IPO4 (IntAct/BioGRID) [PMID 28514442, 33961781, 35831314]; IPO5 (BioGRID) [PMID 27248496]; IPO8 (BIND) [PMID 15616580]; IPO9 (IntAct) [PMID 24463511]; IQANK1 (IntAct) [PMID 24502978]; ISG20L2 (BioGRID) [PMID 30804502]; ISY1 (BioGRID) [PMID 30804502]; ITFG1 (BioGRID) [PMID 25437307]; ITGA4 (BioGRID) [PMID 22623428]; ITPR3 (BIND/BioGRID) [PMID 15688035, 30804502]; ITSN1 (BIND) [PMID 15345777]; IVL (IntAct) [PMID 26763441]; IWS1 (BioGRID) [PMID 30804502]; JADE1 (BioGRID) [PMID 29382722]; JADE3 (BioGRID) [PMID 30804502]; JAZF1 (BioGRID) [PMID 30804502]; JDP2 (BioGRID) [PMID 30804502]; JMJD1C (BioGRID) [PMID 30804502].
H4C9 interacts with JMJD4 (IntAct) [PMID 24360279]; JMJD6 (BioGRID) [PMID 22863883, 29373688]; JPH2 (IntAct/BioGRID) [PMID 30021884]; JRKL (BioGRID) [PMID 30804502]; JUN (IntAct/BioGRID) [PMID 25609649, 30804502]; JUNB (BioGRID) [PMID 30804502]; JUND (BioGRID) [PMID 30804502]; KANSL1 (BioGRID) [PMID 30804502]; KANSL2 (BioGRID) [PMID 30804502]; KANSL3 (BioGRID) [PMID 30804502]; KARS1 (BioGRID) [PMID 30804502]; KAT14 (BioGRID) [PMID 19103755, 30804502, 30890647]; KAT2A (BioGRID) [PMID 8684459, 14752096, 16096645, 16287840, 18206973, 30804502]; KAT2B (BIND/BioGRID) [PMID 8684459, 10777601, 10891493, 10958685, 11163245, 11818576 and 11 more]; KAT5 (IntAct/BioGRID) [PMID 10966108, 15005629, 16287840, 16844118, 19783983, 20351180 and 8 more]; KAT6A (BioGRID) [PMID 11742995, 17925393, 23431171, 26625199, 30804502, 36180891]; KAT7 (BioGRID) [PMID 15963510, 19393168, 20129055, 26625199, 27248496, 29382722 and 1 more]; KAT8 (BioGRID) [PMID 16227571, 19766566, 23415232, 30804502]; KCNAB1 (BIND) [PMID 15688037]; KCNJ15 (BIND) [PMID 15345777]; KDM1A (BioGRID) [PMID 30804502, 34079125]; KDM1B (BioGRID) [PMID 30804502]; KDM2A (IntAct/BioGRID) [PMID 24981860, 30804502]; KDM2B (BioGRID) [PMID 30804502]; KDM4A (IntAct/BioGRID) [PMID 16415788, 17190600, 22373579].
H4C9 interacts with KDM4B (IntAct) [PMID 22373579]; KDM5A (BioGRID) [PMID 30804502]; KDM6A (BioGRID) [PMID 30804502]; KHDRBS1 (BioGRID) [PMID 30804502]; KIF11 (BioGRID) [PMID 27248496]; KIF14 (BioGRID) [PMID 31586073]; KIF18B (BioGRID) [PMID 27248496, 30804502]; KIF20A (BioGRID) [PMID 30804502, 31586073]; KIF22 (BioGRID) [PMID 30804502]; KIF23 (BioGRID) [PMID 30804502, 31586073]; KIF2C (BioGRID) [PMID 30804502]; KIF3A (IntAct) [PMID 30021884]; KIF4A (BioGRID) [PMID 27248496, 30804502]; KLF13 (BioGRID) [PMID 30804502]; KLF16 (BioGRID) [PMID 30804502]; KLF4 (BioGRID) [PMID 30804502]; KLF5 (BioGRID) [PMID 30804502]; KLHL20 (BioGRID) [PMID 33961781]; KMT2A (BioGRID) [PMID 16878130, 20452361, 27248496, 30804502]; KMT2B (BioGRID) [PMID 30804502]; KMT2C (BioGRID) [PMID 30604749, 30804502, 31127101]; KMT2D (BioGRID) [PMID 30604749, 30804502, 31127101]; KMT5A (IntAct/BioGRID) [PMID 12121615, 15933069, 15933070, 15964846, 18418072, 18512960 and 3 more]; KMT5B (BioGRID) [PMID 15145825]; KMT5C (BioGRID) [PMID 15145825].
H4C9 interacts with KNOP1 (BioGRID) [PMID 30804502]; KPNA2 (BioGRID) [PMID 30804502]; KPNA4 (IntAct) [PMID 22810585]; KPNA5 (IntAct) [PMID 22810585]; KPNB1 (BioGRID) [PMID 30804502]; KRR1 (BioGRID) [PMID 33961781]; KRT17 (BioGRID) [PMID 29859926]; KRT18 (BioGRID) [PMID 27248496, 30804502]; KRT19 (BioGRID) [PMID 27248496]; KRT6B (BIND) [PMID 15616580]; KRT8 (BIND/BioGRID) [PMID 15616580, 27248496]; KRTAP6-3 (BIND) [PMID 15345777]; KTN1 (BioGRID) [PMID 30804502]; L3MBTL1 (IntAct/BioGRID) [PMID 16415788, 17540172, 18026117]; L3MBTL2 (BioGRID) [PMID 20385135, 21596310, 24369422, 30804502]; L3MBTL3 (BioGRID) [PMID 30804502]; LAMA4 (BIND) [PMID 15688035]; LARP1B (IntAct/BioGRID) [PMID 30021884]; LARP7 (BioGRID) [PMID 26725010, 29845934]; LARS1 (BioGRID) [PMID 27248496]; LAS1L (BioGRID) [PMID 30804502]; LATS1 (BioGRID) [PMID 35941108]; LBR (BioGRID) [PMID 22052904, 30804502]; LCA5L (BIND) [PMID 15345777]; LCOR (BioGRID) [PMID 30804502].
H4C9 interacts with LDLR (BioGRID) [PMID 30804502]; LEMD2 (BioGRID) [PMID 30804502]; LEMD3 (BioGRID) [PMID 30804502]; LEO1 (BioGRID) [PMID 30804502]; LGALS9 (BioGRID) [PMID 31995728]; LIG3 (BioGRID) [PMID 27248496, 30804502]; LIN37 (IntAct/BioGRID) [PMID 17531812, 30804502]; LIN52 (BioGRID) [PMID 30804502]; LIN54 (IntAct/BioGRID) [PMID 17531812, 30804502]; LIN9 (BioGRID) [PMID 30804502]; LINC00479 (BIND) [PMID 15345777]; LLPH (BioGRID) [PMID 30804502]; LMNA (BioGRID) [PMID 25948554, 27248496, 30419336, 30804502]; LMNB1 (BioGRID) [PMID 30804502, 35271311]; LMNB2 (BioGRID) [PMID 30804502]; LMO3 (IntAct) [PMID 32814053]; LMO7 (BioGRID) [PMID 30804502]; LOXL2 (BioGRID) [PMID 31409639]; LRBA (BIND) [PMID 15616580]; LRIF1 (BioGRID) [PMID 30804502]; LRPPRC (IntAct/BioGRID) [PMID 24502978, 27248496]; LRRC59 (BioGRID) [PMID 30804502]; LRRK2 (IntAct) [PMID 31046837]; LRWD1 (BioGRID) [PMID 20850016, 27248496, 30804502]; LSM2 (BioGRID) [PMID 30804502].
H4C9 interacts with LSM3 (BioGRID) [PMID 30804502]; LSM4 (BioGRID) [PMID 30804502]; LSM5 (BioGRID) [PMID 30804502]; LSM6 (BioGRID) [PMID 30804502]; LSM7 (BioGRID) [PMID 30804502]; LTF (BIND) [PMID 15688037]; LUC7L (BioGRID) [PMID 30804502]; LUC7L2 (BioGRID) [PMID 30804502]; LUC7L3 (BioGRID) [PMID 30804502]; LUZP4 (BioGRID) [PMID 25662211]; LYAR (BioGRID) [PMID 30804502]; MACO1 (BioGRID) [PMID 30804502]; MACROH2A1 (BIND/IntAct/BioGRID) [PMID 16107708, 24502978, 25417162, 27248496, 33961781]; MACROH2A2 (BioGRID) [PMID 33961781]; MAFF (BioGRID) [PMID 30804502]; MAFG (BioGRID) [PMID 30804502]; MAFK (BioGRID) [PMID 30804502]; MAGOH (IntAct/BioGRID) [PMID 23084401]; MAGOHB (BioGRID) [PMID 30804502]; MAGT1 (BioGRID) [PMID 30804502]; MALAT1 (BioGRID) [PMID 28973437]; MANF (BIND) [PMID 15688037]; MAP1B (BioGRID) [PMID 27248496]; MAP3K1 (IntAct) [PMID 14743216]; MAP3K3 (IntAct) [PMID 14743216].
H4C9 interacts with MAP3K7 (BIND/IntAct) [PMID 14743216, 15688035]; MAP4K4 (BioGRID) [PMID 35271311]; MAP7 (BioGRID) [PMID 30804502]; MAP7D1 (BioGRID) [PMID 30804502]; MAP7D3 (BioGRID) [PMID 30804502]; MAPK1 (BioGRID) [PMID 19847302]; MAPK3 (BioGRID) [PMID 19847302]; MAPKAPK3 (BIND) [PMID 15688037]; MAPT (IntAct) [PMID 35063084]; MARS1 (BIND) [PMID 15616580]; MATR3 (BioGRID) [PMID 30804502]; MAU2 (BioGRID) [PMID 30804502]; MAX (BioGRID) [PMID 30804502]; MAZ (BioGRID) [PMID 30804502]; MBD1 (BioGRID) [PMID 30804502]; MBD2 (BioGRID) [PMID 30804502]; MBD3 (BioGRID) [PMID 30804502]; MBD4 (BioGRID) [PMID 30804502]; MBD5 (BioGRID) [PMID 36180891]; MBD6 (BioGRID) [PMID 36180891]; MBIP (BioGRID) [PMID 30804502]; MBTD1 (IntAct/BioGRID) [PMID 27153538, 30804502]; MCCC1 (BioGRID) [PMID 30804502]; MCCC2 (BioGRID) [PMID 30804502]; MCM10 (BioGRID) [PMID 35271311].
H4C9 interacts with MCM2 (IntAct/DIP/BioGRID) [PMID 19862764, 25963833, 26167883, 27248496, 28514442, 33961781]; MCM3 (IntAct/BioGRID) [PMID 19862764]; MCM4 (IntAct/BioGRID) [PMID 19862764, 27248496, 28514442, 33961781]; MCM5 (IntAct/BioGRID) [PMID 19862764, 25963833]; MCM6 (IntAct/BioGRID) [PMID 19862764, 27248496, 28514442, 33961781]; MCM7 (IntAct/BioGRID) [PMID 19862764, 27248496, 28514442, 33961781]; MCPH1 (BioGRID) [PMID 30804502]; MCRS1 (BioGRID) [PMID 30804502]; MDC1 (BioGRID) [PMID 27248496, 30804502]; MDFI (BIND) [PMID 15688035]; MDM2 (BIND) [PMID 15546622, 15616580]; MDN1 (BioGRID) [PMID 27248496, 30804502]; ME1 (BIND) [PMID 15688035]; MEAF6 (BioGRID) [PMID 30804502]; MECOM (BioGRID) [PMID 23858473, 30804502]; MECP2 (BioGRID) [PMID 21278419, 30804502]; MED1 (BioGRID) [PMID 27248496, 30804502]; MED10 (BioGRID) [PMID 30804502]; MED13 (BIND) [PMID 15616580]; MED17 (BioGRID) [PMID 30804502]; MED29 (BioGRID) [PMID 30804502]; MED4 (BioGRID) [PMID 30804502]; MED6 (BioGRID) [PMID 30804502]; MED9 (BioGRID) [PMID 30804502]; MEN1 (BioGRID) [PMID 14992727, 30804502].
H4C9 interacts with MEPCE (BioGRID) [PMID 29845934]; METAP2 (BIND) [PMID 15616580]; METTL1 (DIP) [PMID 26751069]; METTL14 (IntAct/BioGRID) [PMID 29507755]; METTL3 (IntAct/BioGRID) [PMID 29507755]; MFAP1 (BioGRID) [PMID 30804502]; MGA (BioGRID) [PMID 30804502]; MGMT (BIND/BioGRID) [PMID 15765097, 16226712]; MICALL2 (BioGRID) [PMID 36307841]; MIDEAS (BioGRID) [PMID 30804502]; MIER1 (BioGRID) [PMID 30804502]; MIF (BioGRID) [PMID 27248496]; MIS18A (BIND) [PMID 15345777]; MISP (BioGRID) [PMID 30804502]; MITF (BioGRID) [PMID 30804502]; MKI67 (BioGRID) [PMID 30804502]; MKRN2 (BIND) [PMID 15688037]; MLH1 (BIND) [PMID 15688037]; MLLT1 (BioGRID) [PMID 25921070, 30804502]; MLX (BioGRID) [PMID 30804502]; MLXIP (BioGRID) [PMID 30804502]; MLXIPL (BioGRID) [PMID 30804502]; MME (BIND) [PMID 15688037]; MMS22L (IntAct/BioGRID) [PMID 28514442, 33961781]; MNT (BioGRID) [PMID 30804502].
H4C9 interacts with MOGS (BioGRID) [PMID 30804502]; MORF4L1 (BioGRID) [PMID 30804502]; MORF4L2 (BioGRID) [PMID 30804502]; MPG (BioGRID) [PMID 30804502]; MPHOSPH8 (BioGRID) [PMID 30804502, 35831314]; MRE11 (BioGRID) [PMID 27248496, 30804502, 32966758]; MRGBP (BioGRID) [PMID 30804502]; MRPS14 (BioGRID) [PMID 33961781]; MSANTD3 (BioGRID) [PMID 30804502]; MSH2 (BioGRID) [PMID 30804502]; MSH3 (BioGRID) [PMID 27248496, 30804502]; MSL1 (BioGRID) [PMID 30804502]; MSL2 (BioGRID) [PMID 21726816, 30804502]; MSL3 (BioGRID) [PMID 16227571, 20943666, 30804502]; MTA1 (IntAct/BioGRID) [PMID 26028330, 30804502]; MTA2 (IntAct/BioGRID) [PMID 21983900, 27248496, 30804502]; MTDH (BioGRID) [PMID 30804502]; MTF1 (BioGRID) [PMID 28416769]; MTF2 (BioGRID) [PMID 30804502]; MTNAP1 (BioGRID) [PMID 30804502]; MTO1 (BIND) [PMID 15688035]; MTREX (BioGRID) [PMID 30804502]; MTUS1 (BIND) [PMID 15765097]; MUS81 (BioGRID) [PMID 30804502]; MVP (BioGRID) [PMID 33961781].
H4C9 interacts with MXD4 (BioGRID) [PMID 30804502]; MXI1 (BioGRID) [PMID 30804502]; MYB (BioGRID) [PMID 29954426]; MYBBP1A (BioGRID) [PMID 27248496, 30804502]; MYBL2 (BioGRID) [PMID 30804502]; MYC (BIND/IntAct/BioGRID) [PMID 15765097, 23079660, 29467282, 30804502, 35013218, 36424410]; MYCN (BioGRID) [PMID 35013218]; MYH10 (BioGRID) [PMID 27248496]; MYH8 (IntAct/BioGRID) [PMID 28514442]; MYH9 (BioGRID) [PMID 30804502]; MYL6 (BioGRID) [PMID 30804502]; MYLK (BIND) [PMID 15765097]; MYLK2 (IntAct/BioGRID) [PMID 31980649]; MYO1E (BioGRID) [PMID 35271311]; MYPOP (BioGRID) [PMID 30804502]; NAA40 (IntAct/DIP/BioGRID) [PMID 25619998, 30804502, 33916271]; NAB2 (BIND) [PMID 15616580]; NAIF1 (BioGRID) [PMID 30804502]; NAP1L1 (IntAct/BioGRID) [PMID 24463511, 24502978, 27248496, 30902546]; NAP1L4 (BioGRID) [PMID 9325046, 27248496]; NAPSA (BioGRID) [PMID 30804502]; NASP (IntAct/BioGRID) [PMID 19862764, 20167597, 28514442, 29104064, 33961781, 34786730 and 1 more]; NAT10 (BioGRID) [PMID 30804502]; NBN (BioGRID) [PMID 30804502]; NCAM2 (BIND) [PMID 15345777].
H4C9 interacts with NCAPD3 (BioGRID) [PMID 30804502]; NCAPH (BioGRID) [PMID 27248496]; NCAPH2 (BioGRID) [PMID 30804502]; NCBP2 (IntAct/BioGRID) [PMID 30804502, 32960270]; NCBP2AS2 (BioGRID) [PMID 30804502]; NCBP3 (IntAct/BioGRID) [PMID 32960270, 34079125]; NCK1 (BioGRID) [PMID 35271311]; NCL (BioGRID) [PMID 30804502, 35831314]; NCLN (BioGRID) [PMID 30804502]; NCOA2 (BioGRID) [PMID 14747462]; NCOA3 (BioGRID) [PMID 11163245, 14747462]; NCOA4 (BIND) [PMID 15870692]; NCOA5 (BioGRID) [PMID 30804502]; NCOA6 (BioGRID) [PMID 30804502]; NCOR1 (BioGRID) [PMID 15832170, 30804502]; NCOR2 (BIND/BioGRID) [PMID 12840002, 15616580, 15832170, 30804502]; NDC1 (BioGRID) [PMID 30804502]; NDN (BioGRID) [PMID 32529326]; NDUFA5 (BioGRID) [PMID 30804502]; NDUFB10 (BioGRID) [PMID 30804502]; NDUFS6 (BioGRID) [PMID 30804502]; NDUFS8 (BioGRID) [PMID 30804502]; NEB (IntAct/BioGRID) [PMID 30021884]; NECAP1 (BioGRID) [PMID 35271311]; NEK1 (BIND) [PMID 15616580].
H4C9 interacts with NEK2 (BioGRID) [PMID 29863498]; NEMP1 (BioGRID) [PMID 30804502]; NFE2L2 (BioGRID) [PMID 30804502]; NFIA (BioGRID) [PMID 30804502]; NFIB (BioGRID) [PMID 30804502]; NFIC (BioGRID) [PMID 30804502]; NFIL3 (BioGRID) [PMID 30804502]; NFIX (BioGRID) [PMID 30804502]; NFKB1 (IntAct) [PMID 25609649]; NFKBIL1 (BioGRID) [PMID 30804502]; NFRKB (BioGRID) [PMID 30804502]; NFX1 (BioGRID) [PMID 17267499]; NFXL1 (BioGRID) [PMID 30804502]; NGDN (BioGRID) [PMID 30804502]; NHP2 (BioGRID) [PMID 30804502]; NIFK (BioGRID) [PMID 30804502]; NINL (BioGRID) [PMID 28718761]; NIP7 (BioGRID) [PMID 30804502]; NIPBL (BioGRID) [PMID 30804502]; NKRF (BioGRID) [PMID 30804502]; NKTR (BioGRID) [PMID 30804502]; NKX2-1 (BioGRID) [PMID 28192407]; NLGN1 (IntAct) [PMID 24502978]; NME2 (BioGRID) [PMID 27248496]; NOC2L (BioGRID) [PMID 16322561, 30804502].
H4C9 interacts with NOL10 (BioGRID) [PMID 30804502]; NOL11 (BioGRID) [PMID 30804502]; NOL7 (BioGRID) [PMID 30804502]; NOL8 (BioGRID) [PMID 30804502]; NOL9 (BioGRID) [PMID 30804502]; NOLC1 (IntAct/BioGRID) [PMID 24502978, 30804502]; NOM1 (BioGRID) [PMID 30804502]; NONO (BioGRID) [PMID 30804502]; NOP10 (BioGRID) [PMID 30804502]; NOP16 (BioGRID) [PMID 30804502]; NOP2 (BioGRID) [PMID 30804502]; NOP56 (BioGRID) [PMID 27248496, 30804502]; NOP58 (BioGRID) [PMID 27248496, 30804502]; NOP9 (BioGRID) [PMID 30804502]; NPAT (IntAct/BioGRID) [PMID 28514442, 33961781]; NPM1 (IntAct/BioGRID) [PMID 16107701, 19862764, 20080577, 24502978, 29104064, 30804502 and 2 more]; NPM3 (BioGRID) [PMID 30804502]; NR2C2 (BioGRID) [PMID 30463901, 30804502]; NR2F1 (BioGRID) [PMID 30804502]; NR3C1 (BioGRID) [PMID 35124280]; NR4A1 (BioGRID) [PMID 30804502]; NRIP1 (BIND) [PMID 15345777]; NSD1 (BioGRID) [PMID 21806967, 24412544, 25494638, 30804502]; NSD2 (BioGRID) [PMID 25494638, 30804502, 31248990]; NSD3 (BioGRID) [PMID 25494638, 30804502].
H4C9 interacts with NSUN5P2 (IntAct) [PMID 24502978]; NTHL1 (BioGRID) [PMID 30804502]; NTRK1 (BIND/BioGRID) [PMID 15870692, 25921289]; NTS (BIND) [PMID 15616580]; NUCKS1 (BioGRID) [PMID 35271311]; NUDCD2 (BioGRID) [PMID 32665550]; NUDT21 (BioGRID) [PMID 30804502]; NUMA1 (BioGRID) [PMID 27248496, 30804502, 35271311]; NUP107 (BioGRID) [PMID 30804502]; NUP133 (BioGRID) [PMID 30804502]; NUP153 (BioGRID) [PMID 27248496, 30804502]; NUP188 (BioGRID) [PMID 30804502]; NUP205 (IntAct) [PMID 24502978]; NUP214 (BioGRID) [PMID 30804502]; NUP43 (BioGRID) [PMID 30804502, 37689310]; NUP50 (BioGRID) [PMID 30804502]; NUP62 (BioGRID) [PMID 30804502]; NUP88 (BioGRID) [PMID 30804502]; NUP93 (BioGRID) [PMID 30804502]; NUP98 (BioGRID) [PMID 30804502]; NUPR1 (BioGRID) [PMID 32780723]; NUSAP1 (BioGRID) [PMID 30804502]; NXF1 (BioGRID) [PMID 30804502]; OBSL1 (BioGRID) [PMID 24711643]; OGT (BioGRID) [PMID 30804502].
H4C9 interacts with ONECUT2 (BioGRID) [PMID 30804502]; ORC1 (IntAct/BioGRID) [PMID 22398447, 30804502, 31160578, 34581668]; ORC2 (BioGRID) [PMID 20850016, 30804502]; ORC3 (BioGRID) [PMID 20850016, 27248496, 30804502]; ORC4 (BioGRID) [PMID 20850016]; ORC5 (BioGRID) [PMID 20850016, 30804502]; OSBP (BioGRID) [PMID 22863883]; OSBPL3 (BioGRID) [PMID 30804502]; OSTM1 (BIND) [PMID 15688035]; OTX1 (BioGRID) [PMID 30804502]; OVOL2 (BioGRID) [PMID 35896951]; PABPC1 (BioGRID) [PMID 35831314]; PABPC4 (BioGRID) [PMID 27248496]; PABPN1 (BioGRID) [PMID 30804502]; PADI4 (BIND) [PMID 15345777]; PAF1 (BioGRID) [PMID 30804502]; PAGE5 (BioGRID) [PMID 33961781]; PAGR1 (BioGRID) [PMID 30804502]; PAK1 (BIND/BioGRID) [PMID 15864311]; PAK2 (BioGRID) [PMID 21724829]; PALB2 (BioGRID) [PMID 30804502, 32041954]; PAM16 (BioGRID) [PMID 30804502]; PAN2 (BioGRID) [PMID 23398456]; PARP1 (IntAct/BioGRID) [PMID 19470756, 20525793, 24463511, 27248496, 30804502, 33961781 and 2 more]; PARP10 (BIND/BioGRID) [PMID 15674325].
H4C9 interacts with PARP2 (BioGRID) [PMID 27248496, 30804502, 33961781]; PATZ1 (BioGRID) [PMID 30804502]; PAX6 (BioGRID) [PMID 30804502]; PAXBP1 (BIND/BioGRID) [PMID 15345777, 30804502]; PAXIP1 (BioGRID) [PMID 30804502]; PBK (BIND) [PMID 15765097]; PBRM1 (BioGRID) [PMID 20368734, 27248496, 30804502]; PC (BioGRID) [PMID 30804502]; PCBP1 (BioGRID) [PMID 30804502]; PCBP2 (BioGRID) [PMID 30804502]; PCCA (BioGRID) [PMID 30804502]; PCGF1 (BioGRID) [PMID 30804502]; PCGF6 (BioGRID) [PMID 30804502]; PCNA (DIP/BioGRID) [PMID 26751069, 27248496]; PDCD11 (BioGRID) [PMID 30804502]; PDE10A (BIND) [PMID 15688035]; PDGFC (BIND) [PMID 15616580]; PDS5A (BioGRID) [PMID 27248496, 30804502]; PDS5B (BioGRID) [PMID 27248496]; PELP1 (BioGRID) [PMID 15456770, 30804502]; PENK (BIND) [PMID 15765097]; PES1 (BioGRID) [PMID 27248496]; PEX11B (BioGRID) [PMID 30804502]; PFDN5 (BIND) [PMID 15616580]; PGAM5 (BioGRID) [PMID 30804502].
H4C9 interacts with PGR (BIND) [PMID 15019994]; PHB1 (BioGRID) [PMID 27025967, 30804502]; PHC2 (BioGRID) [PMID 30804502]; PHC3 (BioGRID) [PMID 30804502]; PHF1 (BioGRID) [PMID 29846670]; PHF12 (BioGRID) [PMID 30804502]; PHF14 (BioGRID) [PMID 27248496, 30804502]; PHF2 (BioGRID) [PMID 30804502]; PHF20 (IntAct/BioGRID) [PMID 16415788, 22449972, 30804502]; PHF20L1 (IntAct) [PMID 16415788]; PHF21A (BioGRID) [PMID 30804502]; PHF3 (BioGRID) [PMID 30804502]; PHF5A (BioGRID) [PMID 30804502]; PHF6 (BioGRID) [PMID 27248496]; PHF8 (BioGRID) [PMID 20622853, 30804502]; PHGDH (BioGRID) [PMID 36147463]; PHIP (BioGRID) [PMID 29089422]; PHRF1 (BioGRID) [PMID 30804502]; PIGR (BioGRID) [PMID 34638806]; PIH1D1 (BioGRID) [PMID 28515276]; PINK1 (BioGRID) [PMID 31300519]; PITX1 (BioGRID) [PMID 30804502]; PKD2 (BIND) [PMID 15616580]; PKP3 (BioGRID) [PMID 30804502]; PLEKHA4 (BioGRID) [PMID 31091453].
H4C9 interacts with PLRG1 (BioGRID) [PMID 27248496, 30804502]; PML (BioGRID) [PMID 17239008]; PNISR (BioGRID) [PMID 30804502]; PNKP (BioGRID) [PMID 27248496, 30804502]; PNN (BioGRID) [PMID 30804502]; POGZ (BioGRID) [PMID 27248496, 30804502]; POLA1 (BioGRID) [PMID 30104407]; POLB (BioGRID) [PMID 30804502]; POLDIP3 (BioGRID) [PMID 27248496, 30804502]; POLE3 (BioGRID) [PMID 30804502]; POLR1A (BioGRID) [PMID 27248496]; POLR1C (BioGRID) [PMID 30804502]; POLR1E (BioGRID) [PMID 30804502]; POLR1G (BioGRID) [PMID 30804502]; POLR2A (BioGRID) [PMID 30804502, 35831314]; POLR2B (BioGRID) [PMID 30804502]; POLR2C (BioGRID) [PMID 30804502]; POLR2D (BioGRID) [PMID 30804502, 35271311]; POLR2E (BioGRID) [PMID 30804502]; POLR2F (BioGRID) [PMID 30804502]; POLR2H (BioGRID) [PMID 30804502]; POLR2I (BioGRID) [PMID 30804502]; POLR2K (BioGRID) [PMID 30804502]; POLR2L (BioGRID) [PMID 30804502]; POLR3E (BioGRID) [PMID 30804502].
H4C9 interacts with POM121C (BioGRID) [PMID 30804502]; POP1 (BioGRID) [PMID 27248496, 30804502]; POPDC2 (BIND) [PMID 15688037]; POT1 (BioGRID) [PMID 30804502]; PPAN (BioGRID) [PMID 27248496]; PPHLN1 (BioGRID) [PMID 30804502]; PPIG (BioGRID) [PMID 30804502]; PPIH (BioGRID) [PMID 30804502]; PPIL4 (IntAct) [PMID 30021884]; PPM1G (BioGRID) [PMID 22863883]; PPM1H (IntAct) [PMID 31663853]; PPP1CA (BioGRID) [PMID 30804502]; PPP1CB (BioGRID) [PMID 27248496, 30804502]; PPP1CC (BioGRID) [PMID 30344098, 30804502]; PPP1R10 (BioGRID) [PMID 30804502]; PPP2R1A (BioGRID) [PMID 27248496, 30804502]; PPTC7 (BioGRID) [PMID 33961781]; PQBP1 (BioGRID) [PMID 30804502]; PRAME (IntAct/BioGRID) [PMID 23460923]; PRC1 (BioGRID) [PMID 30804502, 31586073]; PRDM11 (BioGRID) [PMID 30804502]; PRDM13 (IntAct/BioGRID) [PMID 24981860]; PRDM2 (BIND/BioGRID) [PMID 15765097, 30804502]; PRDX3 (BioGRID) [PMID 27248496]; PREB (BioGRID) [PMID 30804502].
H4C9 interacts with PRICKLE4 (BIND) [PMID 15688035]; PRKAB2 (IntAct) [PMID 24625528]; PRKACB (BioGRID) [PMID 34244791]; PRKAR2A (BioGRID) [PMID 27248496]; PRKCA (IntAct) [PMID 32814053]; PRKCB (IntAct/BioGRID) [PMID 31980649]; PRKDC (IntAct/BioGRID) [PMID 24463511, 24502978, 27248496, 30804502]; PRKN (BioGRID) [PMID 24244333, 32929329, 35256949, 35509820]; PRMT1 (IntAct/DIP/BioGRID) [PMID 11387442, 12704081, 15911693, 17043108, 17264152, 17426288 and 5 more]; PRMT3 (BioGRID) [PMID 22863883]; PRMT5 (IntAct/DIP/BioGRID) [PMID 14559996, 15485929, 15670829, 18404153, 20951943, 23071334 and 4 more]; PRMT6 (BioGRID) [PMID 18079182, 23349634]; PRMT7 (BioGRID) [PMID 17048991]; PRMT8 (BioGRID) [PMID 16051612, 17925405]; PRP4K (BioGRID) [PMID 27248496, 30804502]; PRPF19 (BioGRID) [PMID 30804502]; PRPF3 (BioGRID) [PMID 27248496, 30804502]; PRPF31 (BioGRID) [PMID 27248496, 30804502]; PRPF38A (BioGRID) [PMID 30804502]; PRPF4 (BioGRID) [PMID 30804502]; PRPF40A (BioGRID) [PMID 30804502]; PRPF6 (BioGRID) [PMID 27248496, 30804502]; PRPF8 (BioGRID) [PMID 28515276, 30804502]; PRR12 (BioGRID) [PMID 30804502]; PRSS21 (BioGRID) [PMID 30804502].
H4C9 interacts with PSCA (BIND) [PMID 15765097]; PSIP1 (BioGRID) [PMID 30804502]; PSME4 (IntAct/BioGRID) [PMID 23706739, 32447347]; PSMG1 (BIND) [PMID 15345777]; PTBP1 (BioGRID) [PMID 30804502]; PTCD3 (BioGRID) [PMID 35831314]; PTPN13 (BIND) [PMID 15616580]; PTPN6 (BioGRID) [PMID 35938192]; PTPRF (IntAct/BioGRID) [PMID 30021884]; PTPRG (BIND) [PMID 15688037]; PTRH2 (BioGRID) [PMID 30804502]; PURA (BioGRID) [PMID 27248496]; PURB (BioGRID) [PMID 27248496]; PVT1 (BIND) [PMID 15765097]; PWP2 (IntAct) [PMID 24502978]; PWWP2A (BioGRID) [PMID 30804502]; PXK (BIND) [PMID 15688037]; PXN (BIND) [PMID 15163412]; PYHIN1 (IntAct/BioGRID) [PMID 25665578]; QARS1 (BioGRID) [PMID 27248496]; QSER1 (BioGRID) [PMID 30804502]; RAB1A (IntAct) [PMID 24502978]; RAB3B (BioGRID) [PMID 34079125]; RABL3 (BioGRID) [PMID 30804502]; RACGAP1 (BioGRID) [PMID 27248496, 30804502].
H4C9 interacts with RACK1 (BioGRID) [PMID 20410295]; RAD18 (BioGRID) [PMID 30804502, 31076518]; RAD21 (BioGRID) [PMID 22145905, 27248496, 30804502]; RAD23A (BioGRID) [PMID 32209475]; RAD23B (BioGRID) [PMID 27248496, 30804502]; RAD50 (BioGRID) [PMID 30804502]; RAD51B (BIND/IntAct) [PMID 14595808]; RAE1 (BioGRID) [PMID 30804502]; RAG1 (BioGRID) [PMID 20122409]; RAI1 (BioGRID) [PMID 27248496, 30804502]; RALBP1 (IntAct/BioGRID) [PMID 31980649]; RALY (IntAct/BioGRID) [PMID 24502978, 30804502]; RALYL (IntAct) [PMID 24502978]; RAN (IntAct/BioGRID) [PMID 30021884, 30804502]; RANBP2 (BioGRID) [PMID 27248496, 30804502]; RANGAP1 (BioGRID) [PMID 27248496, 30804502]; RAPGEF2 (BioGRID) [PMID 25332235]; RARA (BioGRID) [PMID 16107701, 20080577, 29104064, 30804502, 34079125, 35831314]; RARB (BIND) [PMID 15688037]; RASAL1 (BIND) [PMID 15616580]; RAVER1 (BioGRID) [PMID 30804502]; RB1 (IntAct/BioGRID) [PMID 19249677]; RBBP4 (BIND/IntAct/BioGRID) [PMID 8858152, 9427644, 12628926, 19862764, 23178455, 24920672 and 7 more]; RBBP5 (BioGRID) [PMID 27248496, 30804502]; RBBP6 (BioGRID) [PMID 30804502].
H4C9 interacts with RBBP7 (IntAct/DIP/BioGRID) [PMID 9427644, 18571423, 19862764, 20953179, 28514442, 29104064 and 2 more]; RBBP8 (BioGRID) [PMID 31636387]; RBFOX2 (BioGRID) [PMID 30804502]; RBM10 (BioGRID) [PMID 27248496, 30804502]; RBM14 (BioGRID) [PMID 30804502]; RBM15 (BioGRID) [PMID 30804502]; RBM15B (BioGRID) [PMID 30804502]; RBM17 (BioGRID) [PMID 30804502]; RBM22 (BioGRID) [PMID 30804502]; RBM25 (BioGRID) [PMID 30804502]; RBM27 (BioGRID) [PMID 30804502]; RBM28 (BioGRID) [PMID 30804502]; RBM3 (BioGRID) [PMID 30804502]; RBM39 (BioGRID) [PMID 28302793, 30804502]; RBM4 (BioGRID) [PMID 30804502]; RBM42 (BioGRID) [PMID 30804502]; RBM45 (IntAct/BioGRID) [PMID 26979993]; RBM5 (BioGRID) [PMID 30804502]; RBM7 (BioGRID) [PMID 30804502]; RBM8A (BioGRID) [PMID 30804502]; RBMS3 (BIND) [PMID 15688037]; RBMX (BioGRID) [PMID 30804502]; RBMX2 (BioGRID) [PMID 30804502]; RBPJ (BioGRID) [PMID 30804502]; RBSN (BIND) [PMID 15688037].
H4C9 interacts with RBX1 (BioGRID) [PMID 22863883, 30349055, 30804502]; RC3H1 (BioGRID) [PMID 30209976]; RC3H2 (BioGRID) [PMID 30209976]; RCC1 (IntAct/BioGRID) [PMID 20347844, 30021884, 30804502]; RCC2 (BioGRID) [PMID 30804502]; RCHY1 (BioGRID) [PMID 34091597]; RCOR1 (BioGRID) [PMID 30804502]; RCOR3 (BioGRID) [PMID 30804502]; RECQL4 (BioGRID) [PMID 29229926]; RECQL5 (BioGRID) [PMID 30804502]; REEP4 (BioGRID) [PMID 30804502]; REEP5 (BioGRID) [PMID 34079125]; REST (BioGRID) [PMID 27976729, 30804502]; RFC1 (BIND/BioGRID) [PMID 15616580, 27248496, 30804502]; RFC2 (BioGRID) [PMID 27248496, 30804502]; RFC3 (BioGRID) [PMID 27248496, 30804502]; RFC4 (BioGRID) [PMID 27248496, 30804502]; RFC5 (BioGRID) [PMID 27248496, 30804502]; RFWD3 (BioGRID) [PMID 30804502]; RFX5 (BioGRID) [PMID 30804502]; RFX7 (BioGRID) [PMID 30804502]; RFXANK (BioGRID) [PMID 30804502]; RFXAP (BioGRID) [PMID 30804502]; RGPD3 (BioGRID) [PMID 30804502]; RIC1 (IntAct) [PMID 24502978].
H4C9 interacts with RIF1 (BioGRID) [PMID 27248496, 30804502]; RIN3 (IntAct/BioGRID) [PMID 32552912]; RING1 (BioGRID) [PMID 30804502]; RIOK1 (BIND/BioGRID) [PMID 15688035, 21081503]; RMI1 (BioGRID) [PMID 30804502]; RMI2 (BioGRID) [PMID 30804502]; RNF113A (BioGRID) [PMID 35819319]; RNF123 (BioGRID) [PMID 29676528]; RNF168 (BioGRID) [PMID 30804502]; RNF169 (BioGRID) [PMID 30804502]; RNF2 (BioGRID) [PMID 21596310, 24457600, 30804502]; RNF20 (BioGRID) [PMID 21443952, 30804502]; RNF208 (BioGRID) [PMID 31862882]; RNF4 (BioGRID) [PMID 29180619, 32521226]; RNF40 (BioGRID) [PMID 30804502]; RNF8 (BioGRID) [PMID 35831895]; RNGTT (BIND) [PMID 15688035]; RNLS (IntAct) [PMID 30456273]; RNPS1 (BioGRID) [PMID 30804502]; RO60 (BioGRID) [PMID 22863883]; RPA1 (BioGRID) [PMID 27248496, 30804502]; RPA2 (BioGRID) [PMID 27248496, 30804502]; RPA3 (BioGRID) [PMID 27248496, 30804502]; RPL10 (BioGRID) [PMID 30804502]; RPL10A (BioGRID) [PMID 30804502].